astrocyte development
Gallus gallus, Gene Ontology annotations

The process aimed at the progression of an astrocyte over time, from initial commitment of the cell to a specific fate, to the fully functional differentiated cell. An astrocyte is the most abundant type of glial cell. Astrocytes provide support for neurons and regulate the environment in which they function.

Identifier: GO:0014002
Synonyms: astrocyte cell development
Parent terms: is a glial cell development; part of astrocyte differentiation
Child terms with annotated genes: astrocyte activation (5)
Aspect: biological process
Evidence codes: IEA electronic annotation

Genes annotated directly (2):
- DLL1 (delta like canonical Notch ligand 1): involved in, IEA
- EIF2B5 (eukaryotic translation initiation factor 2B subunit epsilon): involved in, IEA

Further genes annotated to more specific terms (5):
- APP (amyloid beta precursor protein)
- C1QA (complement C1q A chain)
- CNTF (ciliary neurotrophic factor)
- INFG (interferon gamma)
- PSEN1 (presenilin 1)
